Lymphoma t-cell
Homo sapiens, miEAA, MNDR precursor

microRNAs (426):
hsa-let-7b, hsa-let-7c, hsa-let-7d, hsa-let-7e, hsa-let-7g, hsa-let-7i, hsa-mir-100, hsa-mir-101-1, hsa-mir-101-2, hsa-mir-106a, hsa-mir-106b, hsa-mir-107, hsa-mir-10a, hsa-mir-10b, hsa-mir-1179, hsa-mir-1180, hsa-mir-1181, hsa-mir-1183, hsa-mir-1202, hsa-mir-1207, hsa-mir-122, hsa-mir-1224, hsa-mir-1227, hsa-mir-1228, hsa-mir-1229,
hsa-mir-1231, hsa-mir-1234, hsa-mir-1236, hsa-mir-1245a, hsa-mir-1245b, hsa-mir-1246, hsa-mir-1247, hsa-mir-1249, hsa-mir-1256, hsa-mir-1258, hsa-mir-125a, hsa-mir-125b-2, hsa-mir-126, hsa-mir-1260a, hsa-mir-1266, hsa-mir-127, hsa-mir-1271, hsa-mir-1273c, hsa-mir-1275, hsa-mir-1286, hsa-mir-1287, hsa-mir-1290, hsa-mir-1293, hsa-mir-1296, hsa-mir-1297,
hsa-mir-1299, hsa-mir-1301, hsa-mir-1303, hsa-mir-1305, hsa-mir-130a, hsa-mir-130b, hsa-mir-132, hsa-mir-1322, hsa-mir-1323, hsa-mir-134, hsa-mir-135b, hsa-mir-136, hsa-mir-137, hsa-mir-139, hsa-mir-140, hsa-mir-141, hsa-mir-142, hsa-mir-143, hsa-mir-144, hsa-mir-145, hsa-mir-1469, hsa-mir-146a, hsa-mir-146b, hsa-mir-1471, hsa-mir-147a,
hsa-mir-147b, hsa-mir-148a, hsa-mir-148b, hsa-mir-149, hsa-mir-150, hsa-mir-151a, hsa-mir-151b, hsa-mir-152, hsa-mir-154, hsa-mir-155, hsa-mir-15a, hsa-mir-15b, hsa-mir-17, hsa-mir-181a-1, hsa-mir-181a-2, hsa-mir-181b-1, hsa-mir-181c, hsa-mir-181d, hsa-mir-182, hsa-mir-1827, hsa-mir-183, hsa-mir-184, hsa-mir-185, hsa-mir-186, hsa-mir-187,
hsa-mir-188, hsa-mir-18a, hsa-mir-18b, hsa-mir-1909, hsa-mir-190a, hsa-mir-190b, hsa-mir-191, hsa-mir-1915, hsa-mir-192, hsa-mir-193a, hsa-mir-193b, hsa-mir-195, hsa-mir-196b, hsa-mir-197, hsa-mir-198, hsa-mir-199b, hsa-mir-19a, hsa-mir-19b-1, hsa-mir-19b-2, hsa-mir-200a, hsa-mir-200b, hsa-mir-200c, hsa-mir-202, hsa-mir-204, hsa-mir-205,
hsa-mir-206, hsa-mir-208a, hsa-mir-208b, hsa-mir-20a, hsa-mir-20b, hsa-mir-21, hsa-mir-210, hsa-mir-211, hsa-mir-2110, hsa-mir-212, hsa-mir-214, hsa-mir-215, hsa-mir-216a, hsa-mir-216b, hsa-mir-217, hsa-mir-22, hsa-mir-221, hsa-mir-222, hsa-mir-223, hsa-mir-224, hsa-mir-2355, hsa-mir-23a, hsa-mir-23b, hsa-mir-25, hsa-mir-26a-1,
hsa-mir-26a-2, hsa-mir-26b, hsa-mir-27a, hsa-mir-27b, hsa-mir-28, hsa-mir-2861, hsa-mir-296, hsa-mir-297, hsa-mir-298, hsa-mir-299, hsa-mir-29a, hsa-mir-29c, hsa-mir-300, hsa-mir-301a, hsa-mir-301b, hsa-mir-302a, hsa-mir-302b, hsa-mir-302c, hsa-mir-302d, hsa-mir-302e, hsa-mir-302f, hsa-mir-30a, hsa-mir-30b, hsa-mir-30d, hsa-mir-30e,
hsa-mir-31, hsa-mir-3148, hsa-mir-3151, hsa-mir-3163, hsa-mir-3186, hsa-mir-3196, hsa-mir-32, hsa-mir-320a, hsa-mir-320e, hsa-mir-323a, hsa-mir-323b, hsa-mir-324, hsa-mir-325, hsa-mir-326, hsa-mir-328, hsa-mir-330, hsa-mir-331, hsa-mir-335, hsa-mir-337, hsa-mir-338, hsa-mir-339, hsa-mir-33a, hsa-mir-33b, hsa-mir-340, hsa-mir-342,
hsa-mir-345, hsa-mir-346, hsa-mir-34a, hsa-mir-34b, hsa-mir-34c, hsa-mir-361, hsa-mir-362, hsa-mir-363, hsa-mir-365a, hsa-mir-365b, hsa-mir-367, hsa-mir-369, hsa-mir-370, hsa-mir-371a, hsa-mir-372, hsa-mir-373, hsa-mir-374a, hsa-mir-374b, hsa-mir-375, hsa-mir-376b, hsa-mir-376c, hsa-mir-377, hsa-mir-378a, hsa-mir-378b, hsa-mir-378c,
hsa-mir-378e, hsa-mir-378f, hsa-mir-378g, hsa-mir-378h, hsa-mir-378i, hsa-mir-379, hsa-mir-381, hsa-mir-382, hsa-mir-383, hsa-mir-384, hsa-mir-3940, hsa-mir-409, hsa-mir-410, hsa-mir-411, hsa-mir-421, hsa-mir-422a, hsa-mir-423, hsa-mir-424, hsa-mir-425, hsa-mir-4257, hsa-mir-429, hsa-mir-4306, hsa-mir-431, hsa-mir-432, hsa-mir-433,
hsa-mir-448, hsa-mir-449a, hsa-mir-449b, hsa-mir-449c, hsa-mir-450b, hsa-mir-451a, hsa-mir-451b, hsa-mir-452, hsa-mir-454, hsa-mir-455, hsa-mir-483, hsa-mir-484, hsa-mir-485, hsa-mir-487a, hsa-mir-487b, hsa-mir-488, hsa-mir-489, hsa-mir-490, hsa-mir-491, hsa-mir-492, hsa-mir-493, hsa-mir-494, hsa-mir-495, hsa-mir-497, hsa-mir-498,
hsa-mir-499a, hsa-mir-499b, hsa-mir-500a, hsa-mir-500b, hsa-mir-501, hsa-mir-502, hsa-mir-503, hsa-mir-504, hsa-mir-505, hsa-mir-506, hsa-mir-507, hsa-mir-508, hsa-mir-510, hsa-mir-511, hsa-mir-513b, hsa-mir-513c, hsa-mir-517a, hsa-mir-517c, hsa-mir-518b, hsa-mir-518c, hsa-mir-518e, hsa-mir-518f, hsa-mir-519b, hsa-mir-519c, hsa-mir-519d,
hsa-mir-519e, hsa-mir-520a, hsa-mir-520b, hsa-mir-520c, hsa-mir-520d, hsa-mir-520e, hsa-mir-520f, hsa-mir-520g, hsa-mir-520h, hsa-mir-522, hsa-mir-523, hsa-mir-524, hsa-mir-525, hsa-mir-526b, hsa-mir-527, hsa-mir-532, hsa-mir-539, hsa-mir-542, hsa-mir-544a, hsa-mir-544b, hsa-mir-545, hsa-mir-548b, hsa-mir-548c, hsa-mir-551a, hsa-mir-552,
hsa-mir-557, hsa-mir-561, hsa-mir-564, hsa-mir-567, hsa-mir-569, hsa-mir-570, hsa-mir-571, hsa-mir-572, hsa-mir-574, hsa-mir-575, hsa-mir-577, hsa-mir-582, hsa-mir-583, hsa-mir-584, hsa-mir-589, hsa-mir-590, hsa-mir-591, hsa-mir-592, hsa-mir-593, hsa-mir-595, hsa-mir-596, hsa-mir-598, hsa-mir-599, hsa-mir-600, hsa-mir-601,
hsa-mir-602, hsa-mir-603, hsa-mir-605, hsa-mir-608, hsa-mir-610, hsa-mir-611, hsa-mir-612, hsa-mir-614, hsa-mir-615, hsa-mir-616, hsa-mir-617, hsa-mir-619, hsa-mir-621, hsa-mir-622, hsa-mir-624, hsa-mir-625, hsa-mir-627, hsa-mir-628, hsa-mir-629, hsa-mir-630, hsa-mir-632, hsa-mir-633, hsa-mir-635, hsa-mir-636, hsa-mir-637,
hsa-mir-638, hsa-mir-640, hsa-mir-641, hsa-mir-642a, hsa-mir-642b, hsa-mir-646, hsa-mir-647, hsa-mir-648, hsa-mir-650, hsa-mir-652, hsa-mir-654, hsa-mir-655, hsa-mir-657, hsa-mir-658, hsa-mir-659, hsa-mir-660, hsa-mir-661, hsa-mir-662, hsa-mir-663a, hsa-mir-663b, hsa-mir-668, hsa-mir-671, hsa-mir-675, hsa-mir-708, hsa-mir-711,
hsa-mir-718, hsa-mir-744, hsa-mir-758, hsa-mir-760, hsa-mir-765, hsa-mir-766, hsa-mir-767, hsa-mir-769, hsa-mir-873, hsa-mir-874, hsa-mir-885, hsa-mir-922, hsa-mir-92a-1, hsa-mir-92a-2, hsa-mir-92b, hsa-mir-93, hsa-mir-933, hsa-mir-935, hsa-mir-938, hsa-mir-942, hsa-mir-944, hsa-mir-95, hsa-mir-96, hsa-mir-98, hsa-mir-99a,
hsa-mir-99b
